mating projection membrane
Candida dubliniensis CD36, Gene Ontology annotations

The portion of the plasma membrane surrounding a mating projection, the projection formed by unicellular fungi in response to mating pheromone.

Identifier: GO:0070250
Parent terms: is a cell projection membrane; part of mating projection
Aspect: cellular component
Evidence codes: IEA electronic annotation

Genes annotated directly (1):
- SLM2 (phosphatidylinositol 4,5-bisphosphate-binding protein): located in, IEA
